SOX15 (SRY-box transcription factor 15)
Homo sapiens, ChEA3 tissue library, ovary

Content: genes co-expressed with the factor in samples of this tissue

Co-expressed genes (300):
AC079150.2, RP11-356M20.2, FGF8, RP11-563H6.1, RPS23P8, RPL10AP2, NDUFAF8, ARHGEF26, RP11-328L11.1, NKX6-2, RPS28, CEMP1, COL8A1, RPL10P3, LCE3D, DNAJB5P1, CAPN12, RP11-691N7.6, GMPSP1, LCE3E, MTND6P12, RP11-777B9.5, CETN3, MTND1P23, RP11-889L3.4,
CLIC2, RP11-402P6.13, ARL8A, RPS6P7, GCC1, CTD-2510F5.6, RP11-113I24.1, HMGN1P26, RPL23AP57, BEX5, RP11-715G15.2, ATP5MC1P6, STK33P1, RPSAP73, RPL37P6, SF3B5, RP11-126D17.1, TBCA, RP3-399J4.2, THG1L, ARTN, OSR2, HMGN1P8, RP11-40C6.2, PIM3,
TTI2, RPL23P4, CTD-2062F14.2, RP1-22N22.1, RP11-74C1.2, NOP56P1, EMC6, UBALD2, PPP1R14B, LCMT2, SOAT2, RP11-366M4.17, FAM180A, XAGE2, RPS29, FASTK, KRT10, MT1M, KRT81, RP11-306K13.1, AL928654.7, FGF23, EMD, CST6, MTND3P25,
CHCHD2, RP11-174N3.4, NACA4P, NPM3, RP11-8L18.2, SFN, HOMER3, BCL2L12, LORICRIN, RNASEH2C, AC144530.1, RP11-380G5.3, FAU, RP11-1029F8.1, SLC66A2, DPP6, RP11-582E3.5, SPAG7, RDM1, GARIN2, MAFF, POP7, CTD-2015H6.2, SH3BP5L, RP11-603J24.9,
ATP5MG, NSUN5, CCDC74BP1, HMGB1P5, KISS1, RBFA, MLLT10P1, FARSA, WNT7B, CHMP4B, SIRT7, RPS12, NSUN5P2, RP11-667M19.1, FAM25A, SPRR2G, ALYREF, RP11-235D19.2, AC000041.8, RPL12P16, PSMC1P10, AC000089.3, AFG3L2P1, H2AZ2, MAGOH,
NSA2, TICAM1, RPS27A, PTPN1, RPL23AP58, RP1-199H16.6, PROSER2, PAGR1, MAP2K3, HNRNPA1P55, MTND6P24, POLR2E, RPSAP55, ZMAT2, AC016753.1, C12orf71, RP11-314A20.1, BANF1P1, RP11-883G10.1, ASF1B, TAFA3, SPMAP1, RP4-814D15.2, MT2A, TATDN2,
HERC2P7, ITPA, SLC2A4RG, CDS1, PSMD3, AC007228.8, RPL34P6, RP11-34P1.4, MRFAP1L1, CRCT1, MT1E, FAM89B, SEC61G, FTH1, CIMIP2A, APH1A, CTDNEP1, MED19, IMP3, AC008914.1, RPS4Y1, RPL27A, CKS1B, TAGLN2, HCCS,
REEP4, PPIAP20, HMGB1P21, RPL12P13, RP11-162A23.5, RPS12P23, RP11-36C20.1, VSTM1, JDP2, RP11-477G18.2, HMGB1P24, CMTM7, NDUFS6, SVIP, CDKN2D, MT-CO3, FABP5P10, FRG1, DHDH, KRT18P13, RPL23AP38, JPT1, RHNO1, DOC2A, TXNL4A,
RP11-163E9.1, MEN1, IL23A, UBN1, SLIRP, CDC37, AMD1P3, TFAP2C, FRG1HP, RP4-717I23.2, EMC3-AS1, LAMTOR1, SLC25A37, ATP5MC1, RPL23AP31, AC068831.11, CYRIB, ANK3, RP11-392P7.1, TUFT1, SYCP3, SYNGR2, LAMP1, LDLRAD3, NOX1,
RPL26P37, UBE2S, AC092933.3, TRMT112, PARD6A, RP4-800G7.1, AC011933.2, EED, C5orf63, PBDC1, RP11-329N22.2, RP11-688D15.1, IER2, C1orf122, RP11-542C16.2, GS1-309P15.4, ADAM15, COTL1, GSTP1, TWIST2, SNRPB2, MCTS1, STRA13, SEPTIN14P2, DUSP4,
BORCS6, RP11-1081L13.3, MRPS26, CHRNE, RP11-377K22.2, PCLAF, DKC1, RP11-203F10.1, MAL, PKP3, TUBA4A, TMEM256, RP11-33E24.3, DDT, AC006509.7, RP11-778J16.2, RP5-882O7.1, UBE2C, TMEM120B, IER5, RP11-689E3.2, SNRPF, MBP, HMGB1P20, H1-10,
LYPLA2, H4C3, KRTDAP, IRS2, QDPR, RPRML, OR2AQ1P, RP11-422P24.9, GLRX2, MTCO3P8, NDUFB1P2, SIVA1, NDUFAB1, Z97634.3, HMCES, ORMDL2, UBE2R2, TMED9, ART2P, YBX3, TOMM6, CTD-2218G20.1, RELB, PFDN2, RWDD1
